# import into nucleus (GO:0051170)

Organism: Danio rerio
Source: FishEnrichr library GO Biological Process GeneRIF
Set type: genes linked to the term through PubMed papers that mention both

Genes (11):
- 192346
- bdh2 (3-hydroxybutyrate dehydrogenase 2)
- crebbp
- gata5 (GATA binding protein 5)
- ghra (growth hormone receptor a)
- ghrb (growth hormone receptor b)
- mkks (MKKS centrosomal shuttling protein)
- rangrf (RAN guanine nucleotide release factor)
- smarcc1a (SWI/SNF related BAF chromatin remodeling complex subunit C1a)
- sox2 (SRY-box transcription factor 2)
- yap1 (Yes1 associated transcriptional regulator)
